ALG5 (Saccharomyces cerevisiae): relations recorded in curated interaction databases

ALG5 interacts with EPT1 (BioGRID) [PMID 16093310]; GPT2 (IntAct/BioGRID) [PMID 18467557]; NOP53 (IntAct) [PMID 16554755]; NSG1 (BioGRID) [PMID 16093310]; PMP2 (IntAct/BioGRID) [PMID 16093310]; RER1 (BioGRID) [PMID 11792827]; RPF2 (IntAct) [PMID 16554755]; RRS1 (IntAct) [PMID 16554755]; SSA1 (IntAct) [PMID 19536198]; SSA2 (IntAct) [PMID 19536198]; WBP1 (IntAct/BioGRID) [PMID 16093310].